Organism: Xenopus laevis
Source: Alliance of Genome Resources disease annotations
Further genes annotated only to more specific terms: 343
Evidence codes: IEA electronic annotation

Associated genes (2):
- fgf2.S (fibroblast growth factor 2 S homeolog): marker via orthology, IEA based on FGF2 (Hsa)
- fgf2.L (fibroblast growth factor 2 L homeolog): marker via orthology, IEA based on FGF2 (Hsa)

Disease: biliary tract disease
A hepatobiliary disease that is located in the biliary tract.
Identifier: DOID:9741
Synonyms: BILIARY TRACT ABNORMALITY; biliary tract diseases
Parent terms: is a hepatobiliary disease
Child terms with annotated genes: biliary tract benign neoplasm (162); gallbladder disease (115); cholelithiasis (12); bile duct disease (285)
